Organism: Homo sapiens
Source: Gene Ontology annotations
Aspect: molecular function
Evidence codes: IDA direct assay; IEA electronic annotation; ISS sequence or structural similarity

Genes annotated directly (4):
- DTX3L (deltex E3 ubiquitin ligase 3L): enables, IDA PMID:28525742
- HPF1 (histone PARylation factor 1): enables, IDA PMID:28190768; IDA PMID:29480802; IDA PMID:32028527; IDA PMID:32939087; 11 more
- NMNAT1 (nicotinamide nucleotide adenylyltransferase 1): enables, ISS (part of negative regulation of DNA-templated transcription; has input PARP1; directly positively regulates NAD+-histone H2BE35 glutamate ADP-ribosyltransferase activity); IEA
- NMNAT2 (nicotinamide nucleotide adenylyltransferase 2): enables, IDA (has input PARP16) PMID:34314702

GO term: protein ADP-ribosyltransferase-substrate adaptor activity
An enzyme-substrate adaptor that bings together a protein ADP-ribosyl transferase and its substrate.
Identifier: GO:0140768
Parent terms: is a enzyme-substrate adaptor activity
